microRNA set: ornithine decarboxylase activator activity
Species: Homo sapiens
Database: miEAA, miRPathDB GO Molecular function mature

microRNAs (1):
- hsa-miR-30d-5p
